# varicosity

Organism: Caenorhabditis elegans
Source: Gene Ontology annotations
Aspect: cellular component
Evidence codes: IDA direct assay

Non-terminal inflated portion of the axon, containing the specialized apparatus necessary to release neurotransmitters.

Genes annotated directly (3):
- lev-10 (CUB domain-containing protein): located in, IDA PMID:15457263
- pin-2 (LIM domain-containing protein pin-2): located in, IDA PMID:9885243
- rhgf-1 (Guanine nucleotide exchange factor): located in, IDA PMID:25359212

Identifier: GO:0043196
Parent terms: is a cellular anatomical structure; part of main axon
